NCGC00262650
Homo sapiens, Probes & Drugs

Targets (4):
- ABL1 (ABL proto-oncogene 1, non-receptor tyrosine kinase): biochemical pActivity 6.58
- ABL2 (ABL proto-oncogene 2, non-receptor tyrosine kinase): biochemical pActivity 6.58
- SRC (SRC proto-oncogene, non-receptor tyrosine kinase): biochemical pActivity 7.1
- EGFR (epidermal growth factor receptor): biochemical pActivity 6.24
